Transcription factor: STAT5B (signal transducer and activator of transcription 5B)
Species: Homo sapiens
Database: ChEA3 tissue library, colon
Content: genes co-expressed with the factor in samples of this tissue

Co-expressed genes (300):
PRKCB, STAT5A, FMNL1, VSIR, HCLS1, PREX1, CDC42SE1, SUN2, PIK3CD, LRRK2, JAK3, SEMA4D, APBB1IP, DENND3, PLCB2, GPSM3, NLRP1, PPM1M, ARHGAP30, ABTB1, HLA-E, LAPTM5, ADAM8, RIPOR2, RASAL3,
LCP1, ARHGEF1, ATG16L2, ITGAL, CYTH4, RASGRP2, WIPF1, ITGAM, LINGO3, HCK, EVI2B, PLEKHO2, ARHGAP45, RASSF2, MOB3A, MYO1F, NCF2, CD53, GLT1D1, IQSEC1, FYB1, ITPKB, ADGRG3, ARHGDIB, BTN3A1,
FGR, AGO4, AKNA, TMEM71, TNFRSF1B, BTK, ACAP1, CORO1A, LYN, FGD3, NCF1B, ALPL, STK10, ZNF467, EVI2A, IKZF1, S1PR4, HRH2, SELL, PTPRC, ICAM3, ITGAX, TLR8, OSCAR, SASH3,
TBC1D10C, ZNF671, VAV1, SPI1, P2RY8, ZDHHC18, HLA-C, RNF149, FPR1, ARHGAP9, NFAM1, HK3, VNN2, ARAP1, YPEL3, MNDA, ARRB2, BIN2, PIK3IP1, RIN3, PBXIP1, RASGRP4, CD37, SEPTIN6, MAP3K3,
WAS, ARHGAP25, FAM78A, PIK3R5, FUT7, EVL, CXCR1, PSTPIP1, CSF2RB, SIGLEC5, ITGB2, DOCK8, BCL6, LILRA6, ADGRE5, THEMIS2, ALOX5, C11orf21, DENND4B, GPR27, PLXNC1, MSL3, LILRB2, ETS1, P2RY13,
SAP25, CD40LG, TAGAP, RNF166, ANKRD13D, LILRB3, BTN3A3, FCGR3A, CXCR2, CMTM2, TYK2, SSH2, SIPA1, RGL2, RASA3, MYO1G, LSP1, RP11-1094M14.8, GIMAP7, TREML2, RGS2, TRAT1, ARHGAP4, IFI16, RP11-206L10.2,
DOCK2, TRBC2, HLA-A, GBP2, SIGLEC9, NCF1C, CELF2, FRAT1, SLC25A37, PPP1R18, DOCK11, INPP5D, SLC11A1, LRCH4, RGS18, TRBV7-9, FES, CARD11, FAM157A, SLA, KCNAB2, RP4-669L17.8, RCSD1, IL18RAP, MMP25,
AGER, PARVG, TRBC1, DBNL, LTB, NADK, TNFRSF10C, CD48, ARHGEF6, FCMR, PACS1, RGS14, LILRA5, RP4-576H24.2, RAB37, MAL, LCK, FOLR3, FFAR2, LAT2, CLEC4A, IL6R, NFE2, CLEC2D, SRGN,
CLEC4D, FLOT2, GCA, MEGF9, GIMAP4, GLIPR2, GIMAP1-GIMAP5, SNN, NLRC4, TRAF3IP3, S100A9, TRAV8-1, C16orf54, LLNLF-173C4.1, LILRA2, R3HDM4, CSK, NLRC3, SLC12A9, MSL1, TSPAN32, AQP9, PTPN6, IL2RB, TRAV12-1,
C19orf38, TXNIP, TRAC, DEF6, CPPED1, PLEKHO1, PBX2, LRRC25, IPCEF1, PHF21A, CCM2, DPEP2, TRAV8-4, CERKL, TNFAIP2, RGS19, PTAFR, TINF2, HVCN1, NOD2, CD6, TRBV4-1, CSF3R, RASSF5, HDAC7,
CLEC12A, GAB3, C5AR1, CXorf65, TMC8, SH2D3C, LILRA1, GYPC, TRAV14DV4, TLR5, ACSL1, NME8, DOK3, GNG2, OLIG1, CRIP3, SEPTIN1, SIRPB1, CDH23, CR1, SLAMF6, SAMHD1, IL4R, JAML, TRGC1,
GSAP, PADI4, PRAM1, RP11-229P13.27, TRAV21, RAC2, HLA-B, RASGRP1, PTK2B, XPO6, FNBP1, MRTFA, RP11-564A8.8, NCKAP1L, RARA, DOK2, OR52K3P, ITGB7, MYO9B, ADORA2A, NCF1, GIMAP6, SLC15A3, PTCRA, DUSP22
